# Arp2/3 complex-mediated actin nucleation

Organism: Mus musculus
Source: Gene Ontology annotations
Aspect: biological process
Evidence codes: IBA biological aspect of ancestor; IDA direct assay; IEA electronic annotation; IMP mutant phenotype; ISO sequence orthology; ISS sequence or structural similarity

The actin nucleation process in which actin monomers combine to form a new branch on the side of an existing actin filament; mediated by the Arp2/3 protein complex and its interaction with other proteins.

Genes annotated directly (9):
- Trim27 (tripartite motif-containing 27): involved in, ISS; IEA; ISO
- Actr3 (ARP3 actin-related protein 3): involved in, ISS; IBA; IEA; ISO
- Iqgap2 (IQ motif containing GTPase activating protein 2): involved in, IEA; ISO
- Washc1 (WASH complex subunit 1): acts upstream of or within, IMP PMID:23452853 | involved in, IMP PMID:19922875; IEA; IBA
- Whamm (WAS protein homolog associated with actin, golgi membranes and microtubules): involved in, IBA
- Jmy (junction-mediating and regulatory protein): involved in, IDA PMID:19287377; IBA
- Actr2 (actin related protein 2): involved in, ISS; IBA; IEA; ISO
- Magel2 (MAGE family member L2): involved in, ISS; IEA; ISO
- Wipf3 (WAS/WASL interacting protein family, member 3): involved in, IEA; IBA

Genes annotated directly: involved in, IEA; IBA; ISO (7):
Arpc3 Arpc4 Arpc1b Arpc5l Arpc2 Arpc5 Arpc1a

Identifier: GO:0034314
Synonyms: actin filament branch nucleation; branched actin filament nucleation
Parent terms: is a actin nucleation
